Organism: Saccharomyces cerevisiae S288C
Source: Gene Ontology annotations
Aspect: biological process
Evidence codes: IBA biological aspect of ancestor; IDA direct assay; IGI genetic interaction; IMP mutant phenotype

Genes annotated directly (12):
- RPT6 (proteasome regulatory particle base subunit RPT6): involved in, IGI with GCN5 PMID:16269334; IMP PMID:19843524
- SUB1 (chromatin-binding transcription coactivator SUB1): involved in, IBA
- RPT4 (proteasome regulatory particle base subunit RPT4): involved in, IMP PMID:19843524; IBA
- RPT1 (proteasome regulatory particle base subunit RPT1): involved in, IMP PMID:19843524
- DST1 (transcription elongation factor DST1): involved in, IDA PMID:17913884; IMP PMID:17913884
- POB3 (FACT complex subunit POB3): involved in, IDA PMID:15987999
- SPT16 (chromatin-remodeling protein SPT16): involved in, IDA PMID:15987999
- GCN4 (amino acid starvation-responsive transcription factor GCN4): involved in, IGI with ROX3 PMID:15121833; IGI with SPT7 PMID:15121833; IGI with POP2 PMID:15121833; IGI with SPT20 PMID:15121833; 3 more
- ESS1 (peptidylprolyl isomerase ESS1): involved in, IGI with SSN3 PMID:15166139
- RPT3 (proteasome regulatory particle base subunit RPT3): involved in, IMP PMID:19843524
- SGF73 (deubiquitination module subunit SGF73): involved in, IMP PMID:17090597
- RPT5 (proteasome regulatory particle base subunit RPT5): involved in, IMP PMID:19843524

GO term: positive regulation of RNA polymerase II transcription preinitiation complex assembly
Any process that activates or increases the frequency, rate or extent of RNA polymerase II transcriptional preinitiation complex assembly.
Identifier: GO:0045899
Synonyms: positive regulation of RNA polymerase II transcriptional pre-initiation complex assembly; positive regulation of RNA polymerase II transcriptional pre-initiation complex biosynthesis; positive regulation of RNA polymerase II transcriptional preinitiation complex assembly; positive regulation of RNA polymerase II transcriptional preinitiation complex formation; up regulation of RNA polymerase II transcriptional preinitiation complex assembly; up-regulation of RNA polymerase II transcriptional preinitiation complex assembly
Parent terms: is a positive regulation of protein-containing complex assembly; is a regulation of RNA polymerase II transcription preinitiation complex assembly; is a positive regulation of transcription initiation by RNA polymerase II
Regulates: positively regulates RNA polymerase II preinitiation complex assembly
